GO term: proton-transporting ATP synthase complex
Species: Gallus gallus
Database: Gene Ontology annotations
Description: A proton-transporting two-sector ATPase complex that catalyzes the phosphorylation of ADP to ATP during oxidative phosphorylation. The complex comprises a membrane sector (F0) that carries out proton transport and a cytoplasmic compartment sector (F1) that catalyzes ATP synthesis by a rotational mechanism; the extramembrane sector (containing 3 a and 3 b subunits) is connected via the d-subunit to the membrane sector by several smaller subunits. Within this complex, the g and e subunits and the 9-12 c subunits rotate by consecutive 120 degree angles and perform parts of ATP synthesis. This movement is driven by the hydrogen ion electrochemical potential gradient.
Identifier: GO:0045259
Synonyms: F1-F0 complex; hydrogen-translocating F-type ATPase complex; hydrogen-transporting ATP synthase complex
Parent terms: is a proton-transporting two-sector ATPase complex; is a cation channel complex; is a respiratory chain complex; is a catalytic complex
Aspect: cellular component
Evidence codes: IBA biological aspect of ancestor; IEA electronic annotation; ISS sequence or structural similarity

Genes annotated directly (6):
- ATP5B (ATP synthase, H+ transporting, mitochondrial F1 complex, beta polypeptide): part of, IEA; IBA; ISS
- ATP5J2 (ATP synthase, H+ transporting, mitochondrial Fo complex subunit F2): part of, IBA
- ATP5L (ATP synthase, H+ transporting, mitochondrial Fo complex subunit G): part of, IBA; IEA
- ATP5PB (ATP synthase peripheral stalk-membrane subunit b): part of, IBA; IEA
- MT-ATP6: part of, IEA; ISS; IBA
- MTNAP1 (mitochondrial nucleoid associated protein 1): part of, IBA

Genes annotated directly: part of, IEA; IBA (6):
ATP5D, ATP5F1AZ, ATP5G1, ATP5G2, ATP5H, ATP5J

Genes annotated directly: part of, IEA (6):
ATP5C1 ATP5E ATP5F1AW ATP5G3 ATP5I ATP5O
